Curated gene-disease associations, Comparative Toxicogenomics Database
Organism: Homo sapiens

Night Blindness, Congenital Stationary, Autosomal Dominant 1: RHO (OMIM 610445)
Night Blindness, Congenital Stationary, Autosomal Dominant 2: PDE6B (OMIM 163500)
Night Blindness, Congenital Stationary, Autosomal Dominant 3: GNAT1 (OMIM 610444)
Nijmegen Breakage Syndrome: NBN (PMID 16521404, 17395558, 18186968)
Nijmegen Breakage Syndrome-Like Disorder: RAD50 (OMIM 613078)
No-Reflow Phenomenon: CDH5 (PMID 16824628); CTNNB1 (PMID 16824628); JUP (PMID 16824628)
Noninsulin-dependent diabetes mellitus with deafness: TRNL1 (PMID 17018649)
Nonsyndromic Deafness: MSX1 (PMID 27356075); TGFA (PMID 27356075); TGFB3 (PMID 27356075)
Noonan Syndrome 2: LZTR1 (OMIM 605275)
Noonan Syndrome 4: SOS1 (OMIM 610733)
Noonan Syndrome 5: RAF1 (OMIM 611553)
Noonan Syndrome 6: NRAS (OMIM 613224)
Noonan syndrome 3: KRAS (OMIM 609942)
Norman Roberts lissencephaly syndrome: RELN (OMIM 257320)
Norrie disease: NDP (OMIM 310600)
Nose Neoplasms: MMP2 (PMID 16178123)
Nystagmus 1, congenital, X- linked: FRMD7 (PMID 19892780)
Nystagmus, Congenital: AHR (PMID 23301081); ATF6 (PMID 26029869); RPE65 (PMID 32971638)
Nystagmus, Pathologic: RPGRIP1 (PMID 11283794)
O'Donnell Pappas syndrome: PAX6 (OMIM 136520)
OCCULT MACULAR DYSTROPHY: RP1L1 (OMIM 613587)
OGDEN SYNDROME: NAA10 (OMIM 300855)
OKUR-CHUNG NEURODEVELOPMENTAL SYNDROME: CSNK2A1 (OMIM 617062)
OLMSTED SYNDROME 1: TRPV3 (OMIM 614594)
OLMSTED SYNDROME, X-LINKED: MBTPS2 (OMIM 300918)
OOCYTE/ZYGOTE/EMBRYO MATURATION ARREST 1: ZP1 (OMIM 615774)
OOCYTE/ZYGOTE/EMBRYO MATURATION ARREST 15: TLE6 (OMIM 616814)
OOCYTE/ZYGOTE/EMBRYO MATURATION ARREST 16: PADI6 (OMIM 617234)
OOCYTE/ZYGOTE/EMBRYO MATURATION ARREST 2: TUBB8 (OMIM 616780)
OPTIC ATROPHY 10 WITH OR WITHOUT ATAXIA, IMPAIRED INTELLECTUAL DEVELOPMENT, AND SEIZURES: RTN4IP1 (OMIM 616732)
OPTIC ATROPHY 11: YME1L1 (OMIM 617302)
OPTIC ATROPHY 9: ACO2 (OMIM 616289)
ORNITHINE TRANSCARBAMYLASE DEFICIENCY, HYPERAMMONEMIA DUE TO: OTC (OMIM 311250)
OROFACIAL CLEFT 15: DLX4 (OMIM 616788)
OROFACIAL CLEFT 6, SUSCEPTIBILITY TO: IRF6 (OMIM 608864)
OROFACIODIGITAL SYNDROME XIV: C2CD3 (OMIM 615948)
OROFACIODIGITAL SYNDROME XV: KIAA0753 (OMIM 617127)
OSTEOCHONDRODYSPLASIA, COMPLEX LETHAL, SYMOENS-BARNES-GISTELINCK TYPE: TAPT1 (OMIM 616897)
OSTEOGENESIS IMPERFECTA, TYPE X: SERPINH1 (OMIM 613848)
OSTEOGENESIS IMPERFECTA, TYPE XI: FKBP10 (OMIM 610968)
